GO term: glycosylphosphatidylinositol-N-acetylglucosaminyltransferase (GPI-GnT) complex
Species: Macaca mulatta
Database: Gene Ontology annotations
Description: An enzyme complex that catalyzes the transfer of GlcNAc from UDP-GlcNAc to an acceptor phosphatidylinositol, the first step in the production of GPI anchors for cell surface proteins. The complex contains PIG-A, PIG-C, PIG-H, PIG-Q, PIG-P, and DPM2 in human, and Eri1p, Gpi1p, Gpi2p, Gpi15p, Gpi19p, and Spt14p in budding yeast.
Identifier: GO:0000506
Synonyms: GPI-GlcNAc transferase complex; GPI-GnT complex; GPI-N-acetylglucosaminyltransferase complex
Parent terms: is a membrane protein complex; is a endoplasmic reticulum protein-containing complex; is a transferase complex; part of endoplasmic reticulum membrane
Aspect: cellular component
Evidence codes: IBA biological aspect of ancestor; IEA electronic annotation

Genes annotated directly (4):
- PIGC (phosphatidylinositol glycan anchor biosynthesis class C): part of, IBA; IEA
- PIGH (phosphatidylinositol glycan anchor biosynthesis class H): part of, IEA; IBA
- PIGA (phosphatidylinositol glycan anchor biosynthesis class A): part of, IBA; IEA
- PIGQ (phosphatidylinositol glycan anchor biosynthesis class Q): part of, IEA
